microRNA set: metanephric tubule morphogenesis (GO:0072173)
Species: Mus musculus
Database: miEAA, GO Annotations indirect mature

microRNAs (14):
- mmu-miR-129-1-3p
- mmu-miR-129-2-3p
- mmu-miR-1933-3p
- mmu-miR-27a-3p
- mmu-miR-27b-3p
- mmu-miR-3066-5p
- mmu-miR-3473d
- mmu-miR-434-3p
- mmu-miR-453
- mmu-miR-466g
- mmu-miR-509-5p
- mmu-miR-590-3p
- mmu-miR-673-5p
- mmu-miR-674-5p
